# EW8

Organism: Homo sapiens
Source: Harmonizome dataset Achilles Cell Line Gene Essentiality Profiles
Set type: cell line
Association: gene-cell line associations by sensitivity of cell line to gene knockdown
Measurement: relative cell proliferation

cell line derived from bone (Cancer Cell Line Encyclopedia)

Increased fitness (169):
ATF7IP2, AADAT, RAB40B, RPL31, NDUFAB1, EFHC1, DR1, PRDM4, SMAD9, TRIM41, CAPN2, DDX18, PRKN, TCF19, ADCY7, FOXK2, TOP2A, ATP6V1B1, TUSC2, EPHA6, SLC10A2, CIB2, ELP3, MYOC, UFC1,
NACA4P, PECR, CACNG4, ZNF571, PAK2, RAB10, RAC1, RPA2, SNRNP200, GPRC5C, TAF2, SMC2, CDC7, SEMA6D, H1-8, SLC33A1, EEF2, HLA-DQA1, RPGR, FAM120A, GTF2F1, RAPGEF1, ATP1A1, FXR2, SERPING1,
SLC26A9, MBD1, POU2F3, KIR3DL3, ME2, RPL34, BAZ2B, P2RY8, ALYREF, CACNA2D2, NOX4, PHF6, GPS1, AMPD3, EXOSC9, PGRMC2, MRGPRF, SOS2, CRKL, LTK, RPS15, VPS28, FAHD1, NUP153, SHBG,
COX7A1, ENPP2, GRIN1, COL11A1, ULK2, APOM, GPR19, ARF4, ADARB2, ACSL6, CNKSR2, TCOF1, GABRA3, CHST12, PBK, EIF5B, RNASEH2A, GCNT2, USP39, MYO1A, PLRG1, BST1, LPA, TRPC3, VARS1,
KIF1B, USP10, TANK, ZBTB17, ATP2C2, L3MBTL2, CNNM1, XPNPEP3, HPR, HSPD1, ZNF485, TGIF1, EIF2AK2, DELEC1, PSMC4, MED14, YWHAZ, RAB11A, KRT17, MED20, SP2, ARHGAP17, CASP8AP2, CEBPD, ARL2-SNX15,
RNF146, FABP1, DLX3, TARDBP, ICAM4, CCDC146, FOXH1, EIF3J, MLC1, GPR22, SET, GCLC, POP1, MIS18BP1, DRC8, EFEMP2, GRAP, ZNF37A, ZNF93, RNH1, DCTN1, TNFSF12-TNFSF13, PKD2L2, FNTA, PAF1,
IL18R1, PTPRN2, UBAP1, RASGRP3, ICAM5, SP1, EIF3E, RPS6KA4, DARS1, FCGR2C, ATP6V1D, FNDC3B, OTX2, MCM5, HMGCS1, TTF2, FGD1, SUPT5H, HMGB1

Decreased fitness (156):
DIAPH2 GSS NAPSA FGF3 HELLS TWF2 CSF3 AGFG1 AKR1B1 GIMAP4 SPATS2L TRPM2 MELK ARPIN-AP3S2 LYVE1 TRIM58 SIRT5 LTBR AP3D1 QTRT2 OLFML2B SLC25A15 PCDHGB1 H2BP1 CBR1
ATN1 RASSF2 AP3S2 H3-5 KCNJ11 CKLF-CMTM1 IL16 FADS6 TCN2 RASL10B ERBB2 ZSCAN10 H2BC18 DNAJC16 SLC1A7 ARHGEF1 KIR3DX1 SQOR NCAN SLC12A1 PROKR2 SLC15A4 SGIP1 WNT10B SPR
GMIP LSAMP FGF12 BATF CHD2 SERPINB2 ZCCHC9 BARHL1 ACSL3 NDUFA1 MYNN PTGS2 SLC1A5 HNF4G POMC MGMT ECI2 PRSS36 CPM OAZ1 UBXN8 HK3 PROC MCM4 INSM1
CAPN5 RPS6KL1 MAPT QDPR IMPACT OR52L1 UVRAG SOX7 RAB35 TULP3 ADGRF1 LALBA ZNF322P1 ST13P4 KCNN1 RIC8B HSD17B1 KIF5B CLEC7A DCLRE1B PCDHGA2 PCDHA10 BPNT2 SSBP2 ADCK1
RNF24 BCLAF3 GPR151 UCP3 CYP11A1 FLT3 TAS2R38 RGS1 TXNDC5 CD7 ANKRD17 NFKBIA TRIM7 SSBP4 DAP RBP2 ZNF554 H2BC3 ZNF560 BRMS1 ACSL4 IFNA4 TGFBR1 PKN1 HTR1E
MTREX RAPH1 PZP MRRF PRSS30P RGSL1 SERPINA2 CBX6 RAB21 VHLL WTAP CD300C PLPPR1 SLC25A20 DRAP1 ADH1A AANAT TRPM3 OTUB2 PLA2G2E KNG1 RYR2 CDKN1A GLUD2 PLA2G3
CD96 PPP2R5A EPHB1 SIX6 SLC26A1 NCBP3
